# PD169448

Organism: Homo sapiens
Source: Probes & Drugs

Targets (19):
- PSMA1 (proteasome 20S subunit alpha 1): biochemical pActivity 8.62
- PSMA2 (proteasome 20S subunit alpha 2): biochemical pActivity 8.62
- PSMA3 (proteasome 20S subunit alpha 3): biochemical pActivity 8.62
- PSMA4 (proteasome 20S subunit alpha 4): biochemical pActivity 8.62
- PSMA5 (proteasome 20S subunit alpha 5): biochemical pActivity 8.62
- PSMA6 (proteasome 20S subunit alpha 6): biochemical pActivity 8.62
- PSMA7 (proteasome 20S subunit alpha 7): biochemical pActivity 8.62
- PSMA8 (proteasome 20S subunit alpha 8): biochemical pActivity 8.62
- PSMB1 (proteasome 20S subunit beta 1): biochemical pActivity 8.62
- PSMB10 (proteasome 20S subunit beta 10): biochemical pActivity 8.62
- PSMB11 (proteasome subunit beta 11): biochemical pActivity 8.62
- PSMB2 (proteasome 20S subunit beta 2): covalent; biochemical pActivity 8.62
- PSMB3 (proteasome 20S subunit beta 3): biochemical pActivity 8.62
- PSMB4 (proteasome 20S subunit beta 4): biochemical pActivity 8.62
- PSMB5 (proteasome 20S subunit beta 5): biochemical pActivity 8.62
- PSMB6 (proteasome 20S subunit beta 6): biochemical pActivity 8.62
- PSMB7 (proteasome 20S subunit beta 7): biochemical pActivity 8.62
- PSMB8 (proteasome 20S subunit beta 8): biochemical pActivity 8.62
- PSMB9 (proteasome 20S subunit beta 9): biochemical pActivity 8.62
